Gene list: ptpro
Organism: Homo sapiens
Source: Harmonizome dataset GeneRIF Biological Term Annotations
Set type: biological term
Association: gene-biological term associations from literature-supported statements describing functions of genes
Measurement: association by literature curation
protein tyrosine phosphatase, receptor type, O. This gene encodes a member of the R3 subtype family of receptor-type protein tyrosine phosphatases. These proteins are localized to the apical surface of polarized cells and may have tissue-specific functions through activation of Src family kinases. This gene contains two distinct promoters, and alternatively spliced transcript variants encoding multiple isoforms have been observed. The encoded proteins may have multiple isoform-specific and tissue-specific functions, including the regulation of osteoclast production and activity, inhibition of cell proliferation and facilitation of apoptosis. This gene is a candidate tumor suppressor, and decreased expression of this gene has been observed in several types of cancer. [provided by RefSeq, May 2011] (NCBI Entrez Gene Database, 5800)

Genes (7):
- CTNNB1 (catenin beta 1)
- E2F1 (E2F transcription factor 1)
- ERBB2 (erb-b2 receptor tyrosine kinase 2)
- IFNG (interferon gamma)
- MIR17 (microRNA 17)
- PTPRO (protein tyrosine phosphatase receptor type O)
- VCP (valosin containing protein)
